Gene list: negative regulation of neuron death (GO:1901215)
Species: Drosophila melanogaster
Database: FlyEnrichr library GO Biological Process 2018
Set type: genes annotated to a Gene Ontology biological process

Genes (29):
- MAGE (MAGE)
- grim (grim)
- Aldh (Aldehyde dehydrogenase)
- futsch (futsch)
- psidin (phagocyte signaling impaired)
- Tip60 (Tat interactive protein 60kDa)
- pix (pixie)
- ebi (ebi)
- Naam (Nicotinamide amidase)
- rpr (reaper)
- Appl (beta amyloid protein precursor-like)
- en (engrailed)
- Akt (Akt kinase)
- tau (tau)
- Naa20A (N(alpha)-acetyltransferase 20 A)
- hpo (hippo)
- RpL14 (Ribosomal protein L14)
- RpS3 (Ribosomal protein S3)
- Drep2 (DNA fragmentation factor-related protein 2)
- Pink1 (PTEN-induced putative kinase 1)
- msk (moleskin)
- Lrrk (Leucine-rich repeat kinase)
- aux (auxilin)
- Debcl (Death executioner Bcl-2)
- htk (hat-trick)
- pAbp (poly(A) binding protein)
- Fer2 (48 related 2)
- tefu (telomere fusion)
- TBPH (TAR DNA-binding protein-43 homolog)
